# cholesterol biosynthetic process via desmosterol (GO:0033489)

Organism: Homo sapiens
Source: miEAA, GO Annotations indirect mature

microRNAs (97):
- hsa-let-7b-5p
- hsa-miR-100-3p
- hsa-miR-1180-5p
- hsa-miR-1224-3p
- hsa-miR-124-3p
- hsa-miR-1260a
- hsa-miR-1260b
- hsa-miR-1268a
- hsa-miR-1268b
- hsa-miR-1299
- hsa-miR-1301-3p
- hsa-miR-130b-5p
- hsa-miR-155-5p
- hsa-miR-18a-3p
- hsa-miR-191-5p
- hsa-miR-192-5p
- hsa-miR-196a-3p
- hsa-miR-200c-5p
- hsa-miR-205-5p
- hsa-miR-215-5p
- hsa-miR-218-5p
- hsa-miR-2276-5p
- hsa-miR-24-3p
- hsa-miR-3125
- hsa-miR-324-3p
- hsa-miR-335-5p
- hsa-miR-34a-5p
- hsa-miR-3606-3p
- hsa-miR-3679-3p
- hsa-miR-374b-3p
- hsa-miR-3911
- hsa-miR-3916
- hsa-miR-410-3p
- hsa-miR-425-5p
- hsa-miR-4252
- hsa-miR-4317
- hsa-miR-4496
- hsa-miR-451b
- hsa-miR-4658
- hsa-miR-4659a-3p
- hsa-miR-4659b-3p
- hsa-miR-4694-3p
- hsa-miR-4747-5p
- hsa-miR-4753-3p
- hsa-miR-4766-3p
- hsa-miR-4768-5p
- hsa-miR-4793-3p
- hsa-miR-4796-3p
- hsa-miR-484
- hsa-miR-486-3p
- hsa-miR-488-3p
- hsa-miR-495-3p
- hsa-miR-5047
- hsa-miR-508-5p
- hsa-miR-5093
- hsa-miR-510-3p
- hsa-miR-511-5p
- hsa-miR-513a-3p
- hsa-miR-513c-3p
- hsa-miR-5196-5p
- hsa-miR-520g-3p
- hsa-miR-520h
- hsa-miR-532-3p
- hsa-miR-550a-3p
- hsa-miR-5688
- hsa-miR-583
- hsa-miR-595
- hsa-miR-6128
- hsa-miR-615-3p
- hsa-miR-642a-5p
- hsa-miR-6501-3p
- hsa-miR-6512-3p
- hsa-miR-661
- hsa-miR-6720-5p
- hsa-miR-6780b-3p
- hsa-miR-6790-5p
- hsa-miR-6833-3p
- hsa-miR-6849-3p
- hsa-miR-6852-5p
- hsa-miR-6853-5p
- hsa-miR-6854-5p
- hsa-miR-6859-5p
- hsa-miR-6875-3p
- hsa-miR-6892-3p
- hsa-miR-7-1-3p
- hsa-miR-7-2-3p
- hsa-miR-7-5p
- hsa-miR-711
- hsa-miR-7114-3p
- hsa-miR-7156-3p
- hsa-miR-766-3p
- hsa-miR-7703
- hsa-miR-7705
- hsa-miR-875-3p
- hsa-miR-92a-3p
- hsa-miR-93-3p
- hsa-miR-99a-5p
